# Mast cells, Thymus

Organism: Homo sapiens
Source: singleCellBase
Tissue: Thymus

Markers, PMID 31604687 (3):
CPA3, HDC, TPSAB1

Markers, PMID 32079746 (20):
AC004791.2, ALOX5AP, CAPG, CNRIP1, CPA3, FCER1G, GATA2, HDC, HPGD, HPGDS, IL33R, LMO4, PLIN2, PRSS57, RP11-354E11.2, SAMSN1, SLC18A2, TNFSF10, TPSAB1, TPSB2

Papers: Single-Cell RNA Sequencing Resolves Spatiotemporal Development of Pre-thymic Lymphoid Progenitors and Thymus Organogenesis in Human Embryos | A cell atlas of Human thymic development defines T cell repertoire formation
